GO term: very-long-chain fatty acyl-CoA dehydrogenase activity
Species: Xenopus tropicalis
Database: Gene Ontology annotations
Description: Catalysis of the reaction: a very-long-chain 2,3-saturated fatty acyl-CoA + H+ + oxidized [electron-transfer flavoprotein] = a very-long-chain (2E)-enoyl-CoA + reduced [electron-transfer flavoprotein]. A very long-chain fatty acid has an aliphatic tail containing more than 22 carbons.
Identifier: GO:0017099
Synonyms: very long-chain-acyl-CoA dehydrogenase activity; very-long-chain acyl-CoA dehydrogenase activity
Parent terms: is a acyl-CoA dehydrogenase activity
Aspect: molecular function
Evidence codes: IBA biological aspect of ancestor; IEA electronic annotation

Genes annotated directly (1):
- acadvl (acyl-CoA dehydrogenase very long chain): enables, IEA; IBA
